Organism: Homo sapiens
Source: Harmonizome dataset InterPro Predicted Protein Domain Annotations
Set type: protein domain
Association: protein-protein domain associations by sequence similarity to domain signatures
Measurement: association by computational motif search

Genes (16):
CRABP1, CRABP2, FABP1, FABP12, FABP2, FABP3, FABP4, FABP5, FABP6, FABP7, FABP9, PMP2, RBP1, RBP2, RBP5, RBP7

Set: Cytosolic fatty-acid binding
Link: https://www.ebi.ac.uk/interpro/entry/IPR000463
